Organism: Homo sapiens
Source: Harmonizome dataset GO Biological Process Annotations 2015
Set type: biological process

Genes (267):
MYH9, ATP2C1, RAP1GDS1, NUAK2, PDPK1, FER, DTNBP1, EPB41L5, ARHGEF17, CNN3, STRIP1, CFL2, S1PR1, FOXJ1, KCTD13, FBXO8, PARVB, LDB3, RND3, FHL3, NISCH, TRPV4, CUL3, SHC1, MRAS,
CAPN3, BRSK2, ARFIP2, PTK6, FGF7, PFDN1, PFN2, DAAM2, NCKAP1L, MKLN1, ALKBH4, OBSCN, PFN3, FGD4, CFLAR, CALR, SORBS1, IQSEC3, INPP5K, TRIP10, CORO1A, NF2, FMNL1, PACSIN2, ADD2,
IQSEC2, KLHL1, RFLNB, ABR, PDGFA, EHD2, ARF6, LLGL1, INSRR, CAP1, CNN2, ARHGEF11, MAP3K19, CXCL1, NEURL2, LIMK1, CORO2B, KRAS, CORO1B, PHACTR1, OPHN1, SRC, NRAS, SHROOM3, SRF,
MYH10, CAPZB, LMOD1, SSH1, NF1, DYNLL1, PFN1, FRK, PDCD10, FGD5, OBSL1, ACTG1, RALA, RAC3, MYLK3, DLC1, PDGFRB, SDAD1, TAOK2, EPS8, CAPN10, HIP1R, SPTBN5, XIRP2, PLEK,
TCAP, KLHL41, PROX1, ARHGAP26, SRMS, LMOD3, MINK1, CTTN, ABLIM3, ELMO1, FGD1, MICALL2, CDC42BPB, RHOG, PDGFRA, TMOD2, LPIN1, MYH14, FGD6, KRT8, SH2B2, LIMCH1, FSCN2, SPIRE1, ITPKA,
ANKRD1, FLNA, DLG1, PIP5K1A, DIAPH3, CNN1, FMNL3, CAVIN3, NKX2-5, SHROOM4, ABL1, DMTN, KLHL17, MYO18A, RAN, HRAS, MEF2A, RHOQ, ROCK1, DOCK2, MYH11, MYBPC3, ARRB1, KIT, SIPA1L1,
RAB13, ATXN3, INF2, ADRA2A, FMNL2, ZYX, GAS2L3, NHERF1, FGD2, MYH6, CDC42BPA, TNFAIP1, PAK1, TMOD4, ABLIM2, TNNT2, TNIK, PRKG1, AQP1, ITGB5, HIP1, PIP5K1C, CXADR, PARVA, CORO1C,
EPB41, WASF2, SPECC1L, RHOA, PTPN1, PRKAR1A, ROCK2, RHOJ, CSRP3, FHOD3, MTSS1, ITGB1, CDK5, NPHP1, XIRP1, RHOU, ARPC5, SSH2, ARPC1A, PTK2B, EPB41L4B, TESK2, CDC42BPG, PAFAH1B1, EPB41L1,
TPM1, NPHS2, PLEK2, PTK7, BRK1, FSCN1, MAP3K1, BCL6, PDLIM7, CORO2A, CDC42, PDGFB, S100A9, CDC42EP2, RAP2A, TTN, TMOD1, RICTOR, FLNB, CORO6, MOB2, TRPM7, EPB41L3, ANTXR1, SPIRE2,
MYH3, CASQ2, PHACTR4, AMOT, F11R, SDCBP, MON2, IQSEC1, PRKCZ, NPHP4, EPB41L2, KRT19, FLII, ARHGEF5, CFL1, ACTC1, MYPN, PARVG, MYL2, TNXB, RAC1, CASQ1, LMOD2, BCR, FGF10,
GPR65, TLN1, ADD1, NCKAP1, RACGAP1, TMOD3, TRIOBP, BMP10, FGD3, ARHGDIB, DAAM1, FARP2, LURAP1, ARHGEF18, MYOZ1, CYTH2, SIX4

Set: actin cytoskeleton organization
A process that is carried out at the cellular level which results in the assembly, arrangement of constituent parts, or disassembly of cytoskeletal structures comprising actin filaments and their associated proteins. (Gene Ontology, GO_0030036)
Link: http://amigo.geneontology.org/amigo/term/GO:0030036
